Gene set: trochlear nucleus, right
Species: Homo sapiens
Database: Harmonizome dataset Allen Brain Atlas Adult Human Brain Tissue Gene Expression Profiles
Set type: tissue
Association: gene-tissue associations by differential expression of gene across tissues
Measurement: gene expression by microarray

High expression (1641):
LOC729458 FBLIM1 NPEPPS TMEM33 CS LIAS TSC22D2 GAPDH CYP24A1 RRM2B OPA1 PIM3 SDHD PRPSAP1 HCCS SERPINA6 LRP5L SIM2 ANXA2P3 KRTAP19-8 CCDC184 LMAN1L S100A6 LINC01191 CHIC1
VDAC2 PEAR1 PGBD4 SPIRE2 RNF26 NOX4 OR5L2 ESRRB TAX1BP1 MMEL1 TMEM86B HSP90AB1 PDGFD SLC20A2 SLC20A1 SENP8 PRDM4 PPIP5K2 DUSP3 STN1 MYBPC3 PIMREG RALA NYAP2 VDAC1P1
TBC1D4 MYH10 MAP7D2 RTN4 MAP1B LOC100128843 RPP25L ENTREP3 KCNK15 SOX7 OSBPL6 ABHD10 LANCL3 UBE2L3 LBH PIGC LGALS8 GCAT ROM1 ANKMY2 VMP1 ANAPC13 SLC25A19 CYB5R1 SGPP2
ADPRHL1 GBE1 EEF1E1 ACSL6 GARS1 TRNP1 HSPA9 ZNF503 DENND1B EIF5A2 TMX4 SOD2 ITPRID1 TMEM176A NRBF2 GLRX2 SOS1 RPL13AP17 NEFL RXRG LDHB TMEM60 SLC35F2 MND1 MIR1-1HG
DCPH1 CYP11B1 XK GLMP MRPL37 TTC1 KCTD9 ATP5F1C SUCLA2 LINGO4 CHCHD3 TK2 PRXL2B EXOC3 HCCAT5 LRRC52 MRGBP USP8 PEDS1-UBE2V1 PEDS1 RANBP6 TNS1 FBXO42 DNASE1L1 OR2W5
GGT3P SIKE1 COX8C MAP9 FBXO48 LOC401480 DEFB128 HSPB7 MRPS22 AMER1 UFSP1 INSIG2 GRSF1 GMCL2 PRKAA1 RGS9BP USH1G HYKK LRRC30 TM6SF1 OR14C36 SPOCK2 HMGB3P27 USP35 KPNA5
ISCA1 PRKACA UBE2O C6orf62 PSMD12 RAC3 AKT1S1 GPSM3 IDH3B FOXE1 TYRP1 SLC25A40 PTCD2 NUDT19 UCK2 STX12 SPRING1 MSANTD3 CYB5R3 CROT ACADSB PRUNE2 BLTP3B ARMCX3 ISX
WWP1 TTC39B CILP ACBD3 SLC39A13 B3GNT6 GLO1 TRIM36 KRTAP12-3 CPT1A SLC25A51P1 LRRC38 CABP7 CARMN NOL6 EIF5AL1 MAP1LC3BP1 OTOP2 EIF2AK3 MAD2L1BP PDP2 FOXC2 ALG3 HSPE1P7 MYOD1
LOC100287852 TRIM51G SCGB1C1 KCTD9P6 LARGE2 ISL1 ZBED1 GFM1 COTL1 ZDHHC15 HLA-DOB LRPPRC CHAT DEFB129 GRPEL1 AOC1 TMEM250 APOL1 SLC25A15 MTFMT ZBTB26 DLD SYAP1 CCSER2 NTAN1
NRG1 PTPN22 XPNPEP2 ALKAL1 PHETA2 CRBN LOXHD1 UBE3C UBOX5 MRPL52 TRAPPC14 FUNDC1 CXCL17 ARSF GFM2 COX6B1 CABP2 S100A10 TMEM176B CPZ AP3S2 EIF1B NLRP1 SFXN1 SLC17A9
GGTLC1 IDH3G HMGB3P1 LOC390760 FASTKD5 ARL1 JAK1 BCORP1 CLEC12A ACAN NDEL1 ACLY C15orf40 GP1BA RIMKLA MSRB1 HDGF ST8SIA1 RAB1B DNAJC13 PALM3 RWDD2B PTGER4P2-CDK2AP2P2 GSTT1 PYROXD1
RRAGC PPTC7 ISCU ATP6V1G1 GLB1 TSPAN31 HSPD1 SACS CCDC126 REXO2 DNAJC16 RAB2B PRR13P3 SCGB1A1 MAGEB16 STK39 PCYT1A PPP1R1C TBC1D19 APOOL SPATA32 CDK3 LMO1 GPR142 B3GAT1-DT
ACOT13 MMP7 WDR62 PDZD8 ACTR10 LRRC49 PCDH12 LOC729680 FGD5 OGDH ASB13 STK24 ACP1 ZNF610 MARS2 ABHD2 DYSF SLC7A8 TMEM277P TLCD3B STAR LINC02897 NCOA7 CNOT11 NEFH
FAM215A LGI3 ALDH1B1 HSPB6 PABPC4L TMEM38A OR5K3 LRRC3 ACE FAM216A PKM BHLHE23 CARD9 MPC2 CALCB FLJ38576 CAB39 SLC25A51 TFDP2 NFS1 AHNAK2 CALCA PHLDA2 DPH3P1 TMEM184C
OPA3 C6orf136 GLRX3 OR10C1 RAB3GAP2 RAB42 NKX2-8 MCAM FAAP24 FLII MAGEB1 SLC46A1 NDUFA10 LDHAL6A SLC12A6 FAM135B RBMS2 LOC113230 MBNL1 LOC401021 NKX3-1 CSNK1A1P1 SLC34A3 DKFZP434A062 DLX4
MTMR6 MYBPH RNF14 RAB3D FUT8-AS1 CD37 KLK9 OR2T12 AVEN VNN2 KRTAP12-1 LRR1 OR10H5 KRTAP22-1 ATPAF1 YIF1B PSEN2 CYP17A1 BRAP OGFR MRPS14 USP29 LOC401176 POLR2A GLB1L2
LILRA6 GLRB ETFDH RUFY3 AQP11 CIDEA PRSS2 NATD1 GLI4 HMGB3P6 LCP1 SLC25A47 PARP1 CPB1 EMB TXNL1 CNST NCKAP5L SIAE EMC10 RHOBTB2 MIR205HG HNF1B NPPC CEP20
LYNX1 TNXB NAP1L1 CHP1 GGT2P PAFAH1B2 TFR2 ABCE1 KPNA1 KRTAP5-2 ELP3 P2RY2 C2CD2 SMAGP STAG3L4 KIF20A NEFM C5orf58 FERD3L ISOC1 ZSWIM4 ACTR8 RTN3 DEXI MRPS12
VPS35 AUH SLC7A14 SUSD2 FER1L5 OR2H1 LOC100268168 SNX10 VAT1L ATP6V1E1 C1orf210 RET GCLM EPB41L1 RHPN1-AS1 MRPL2 PLBD2 UTF1 BUD13 MYL6 CLCN5 HSPC081 VSIG1 NARS1 CASP2
HAS1 SLC25A3 NDUFS1 THNSL1 SPP1 VWA8 LIMS1 LOC439951 LOC644083 CIMAP1D ANKRD50 C3orf22 BCAT1 CEBPG XPOT DNAJC27 NEU3 LGALS1 TESMIN ANXA2P1 CAMKMT IMMT GDNF TMEM120A DXO
ADAM29 GOLGA2P11 AKR1B10P1 RTCA CIMAP1C PSMD13 OTUD6A MPHOSPH10 UHMK1 NEUROG3 CKMT2 PFDN1 MPDU1 HMX1 SERF2 IMPDH1 ZNF707 HMCN2 SIGLEC17P FAM187B LOC646513 NSMCE3 DLEU1 SPIDR MUC3A
BOLA3 HYAL3 MAP2K7 UQCRQ TIGAR PIAS2 PPT1 THEM6 TFCP2L1 KBTBD3 PLA2G10 TMEM14B ZFPM1 HAPSTR1 KCNA1 EPM2A CIAPIN1 CPEB3 GYG1 ATR SH3BGRL GMCL1 STRA6 UQCRHP2 CLTC
AURKA LARP1BP1 LHB MYO9A ACOT11 SRD5A1 EPB41L3 CAPN2 LOC440173 TNFRSF12A PDK3 KIF21A TRIP10 FBXO43 TRGV5 ATP5MC3 KCTD21 CYP3A43 CYP2A13 CALML5 CPA5 TMEM191A RP9P GALP RGPD8
MYOG AHCYL2 IRX4 PCMT1 CNGB1 MAP2K5 ANXA2 MFN2 VCY PCDH9 CABYR RNF126 HMGCS2 DLAT COX6C DUSP8P1 BEND6 KLK14 TMPPE LAPTM4B INSL4 AK1 PFDN4 REXO1 PLCD4
DEFB135 EVPL OR4D2 PEX26 LONRF1 MTX3 MAP1LC3B TAS1R1 RERG GPR149 MRPL42 OR4C12 MAPK6 LRRC8A LOC728613 CAPZA2 UBFD1 ANKRD22 TNFAIP8 LOC100131510 ISCA2 FITM2 FAM174A PPP1R3D TTC39A
KCTD7 ARV1 HMGB3P22 TRIM16 CCDC92 SLC52A3 ACBD5 LOC100128364 GIGYF2 DLX3 P2RX3 RPS26 TIMCC MC5R NANP DPH3 SPEF1 EPB42 LARP4 FAM219A NPR3 CDRT4 YDJC SSC4D RASGEF1A
SLAMF9 DUSP15 KLF14 CPA3 NDUFA7 RAB6A KRTAP13-4 PHF12 TSPAN33 UBE2V2 AGTPBP1 FNDC10 TAFA5 NKAPL CALR IFNL2 CNTROB PLEKHG7 PATE3 MBNL2 HOXB13 PODN RAB14 BLOC1S5 KCNJ14
PRRX2 CCDC127 NDUFB4 CEACAM20 QPRT TSBP1 GGTLC2 CNNM2 CDK5R2 REEP6 RITA1 ATP8A2 KCNG4 OR10G2 RXFP3 ZAR1 KRTAP4-1 FKBP4 FAM43B ACOX2 TMEM70 LINC00652 CIMIP7 SLC10A4 LOC100131582
CIMIP2A NHSL1 FSD1L CLASP1 C15orf62 NR6A1 OR52R1 YTHDF3 ZDHHC3 NLRP6 SPINK7 CAPRIN2 DMXL2 TMEM175 LINC00475 FAM43A HSPA12A NPC1L1 IGLON5 ALDH3A2 TOX4 RFPL1 ATP1B1 RAVER1 CSE1L
GPR12 INTS5 SC5D IPO11 WARS2 KRT13 ERICH2 FNDC4 ACTRT3 SIGLEC6 DCUN1D1 KCMF1 OSBP TMEM252 MRGPRG-AS1 DMAC1 SLC7A1 MIMS1 PRPH OR5V1 NXPH1 PKP3 GOT2 HTR1B UBQLN1
RELT CCDC160 KRT18 WDR37 NFYC SLC9A2 CALM2 CCDC43 CPA4 EEF1B2 H1-7 ENTPD4 SRPRA SV2C WNT7B RWDD1 GRM2 DENND1C LRP5 LRRC41 LCE4A LCE3E MEIS3P1 IPO8 MLX
MRPL47 EIF4E KIF12 NQO2 GUCY1A2 ABCG8 PROM2 LNPK ADSS2 FABP3 USP14 HYPK E2F1 KRTAP2-1 KRT78 PMS2P5 VAMP1 CIAO1 GAS2 SEMA7A ZNF875 COPA POMP CHI3L1 MFSD11
RAB39B ZNF157 CT45A1 HTRA1 IRX3 PRSS12 NOL3 ZNF174 ERN2 PCK1 UCHL5 SEPHS2 FOXL1 LRG1 ACTBL2 MIR22HG GAS6 MTIF3 RAB39A UNC13D NIPA1 LOC440570 ODAPH LRMDA NLRC5
SERAC1 RAB30 LOC728470 M6PR NLRP9 GPX5 SEC31A STK38L EPN3 PAQR7 ITGA7 NDUFV3 VAX2 OR4K2 TTBK2 ABRAXAS2 VMA22 SPCS2 WFDC10B TMEM192 URAD SLC35A4 AURKB SYT3 RSPH6A
CDKN3 TBL3 MYL12A RAB11A IPO4 TRMT10A TCIRG1 PRKACG ABHD12 SLFNL1 RAB38 PRR29 PSMD8 FERMT3 PTDSS1 GLYATL2 LINC00687 MRPL15 CTSZ AP5M1 NEUROG1 AQP7P1 CABP5 TEAD3 PIM1
TRIM29 OOEP LRP11 ASAP3 NRIP3 BCL2L13 PDCD6IP CSDE1 IL6 PTF1A MTHFD2 SPRR2E FFAR3 MRPS9 FITM1 GOLGA2 LOC148709 MACC1 FHIT OCIAD1 LMX1A NTMT2 PDE4C OR10A2 UQCR11
EN1 CCDC25 LINC01278 CCDC70 DBX1 TMPRSS2 NHERF2 HMX3 TSFM CRACD GPNMB VASP ALG9 HTATIP2 RRP36 ATP5F1D CPLX1 ATP5IF1 BLTP3A TEX13B ALOX15B DEFB104A PEX1 SNX24 LINC00479
CD59 TMEM191C ACSM2A SACK1H YWHAG IRX1 DNAJC14 AP1G1 LOC729173 ASTL DCT SDHC SFTPC IFNAR1 LINC00654 PFN1P2 RASSF8 ESRRA WASHC4 EMC3 OR6W1P ADIG GLYATL1 KRT18P65 OR2A1
STMN2 ESYT1 ZNF668 LGALS3BP CCNB2 MINDY3 RNF128 CAST MRPS10 PEX3 PIF1 TM2D1 SLC43A2 TBC1D28 SETSIP STYX ADCY9 KRTAP4-3 ACE2 IRX6 UMOD AAK1 TNIP1 HSP90AA1 C20orf141
PIK3CG CABLES2 HGC6.3 NXF3 TSHB FKBP9P1 LYLDT1 CCL18 GYPC KCNJ4 TMEM171 LOC729164 RNF175 TMPRSS7 CBX3 UBE2NL LINC02693 MRPL21 GALR2 PTGER2 FOXI3 EYA1 IGDCC4 TAAR8 SCGB3A1
TSSK3 HRC WFS1 FAM110D ATAD1 PHYH FOXS1 PNPLA5 ARMCX6 CENPU FN3K TOMM34 SLC16A5 SEMA3C CCN5 AKAP6 PCGF2 ANKEF1 TMEM167B PTH1R SLX9 KISS1R TMEM141 UBE2R2 NR0B1
ESRRG CFL2 MRPL22 PMPCB HAR1A GOLGA2P5 BSND IGF2-AS MXRA7 PHF23 P2RX6 ACP3 FAM174C FBXL14 C21orf58 MRPS21 CCNB1 ATP6V1B2 RFLNA GNPDA1 GDF11 GTF2B SKP1 LY6G5C ZNF205
STBD1 LMLN GPR156 PSME3 DCUN1D5 GJB3 SLC25A20 FXR1 TPGS2 ASB16 GHITM FCN1 GIMAP6 KRTAP12-4 CIB3 RASGEF1B IL2RB OSBPL9 CD93 SBK2 OR13C8 WNT11 LINC00515 FBXL9P SLC38A1
KRTAP9-4 NKX2-5 CSK ZFHX2 UBE4B LCE1E TDH SLC25A45 SH3BGRL2 BAAT SEPHS1P4 APOBEC3B DDX19A CYTOR NEBL TTC24 DDX11L2 FGF3 PCNX2 CERK LSMEM2 PRSS56 GPX2 PDCD4-AS1 COPG1
C7orf57 LIME1 TUBA3D ZNF746 ARK2N COPS3 TBC1D27P FREY1 MPHOSPH6 TIMCCP1 RAB6C STS SOWAHD KRTAP5-9 INSL3 PIK3R6 TIMM8A NRTN ADAM23 MTFP1 VPS36 FRAT1 VPREB3 UQCRB MROH5
LRRC56 RPP30 SLC2A3 DYNC1LI1 UGDH EIF1AD ELAVL4 CETP CFAP61 LINC00608 ACTC1 SH3PXD2B MAFG-AS1 AP1AR IFITM5 GCM1 COL26A1 AP3M1 ZNF195 PAXIP1-AS2 FCMR PLD1 HOXB-AS3 SIX5 SHROOM1
TTLL8 GBP4 HMGB3P24 FBN3 SLC16A6P1 LBX2 ME2 COPS5 ABHD3 IRF5 HCAR1 TRPV6 VSIR CHMP4C TOR4A DNAJC19 ZNF579 GTF3A ATP2A1 POLR1A UTS2 CPEB1 LARP1 CHMP2B ADGRF5P1
BAG3 THAP10 LOC440934 CERT1 TUBA1B GATA6 AJM1 RPP38 CHODL IGKV1D-8 TNFRSF8 HSPA4 ATP5PB DUS3L LOC729317 TFE3 DARS2 C8orf82 TEX56P GKN1 ODAD1 FGFBP1 CFAP184 P2RY8 SEC14L5
KLB TRHR PRICKLE4 PFN3 HMGXB3 GFRAL ASAH2 H6PD DPP9 TLX2 ZBTB1 HPS3 PMEL NDUFB10 LINC00957 PUS10 SCGB2A2 LIMS3 GEM PSMD5 FBXL20 HSPB8 DYNC1H1 TES HMOX2
CYP2W1 CDC50A GON7 CIMAP2 FGF7 PLSCR3 SERPINB2 IVL NFATC4 NUTF2 GJA4 CFAP20DC MTERF3 LOC391722 MRGPRE SLC12A1 ZBTB9 ARMH4 THAP8 FGF6 FDX1 C1orf226 POM121L12 TIMM8B SNAP91
FKBP9 CDC42BPA KMT2D OR1E1 ABITRAM PLA2G3 CRMA AGBL2 PRSS58 KRT6C WDTC1 APTX PEX5L UBE2D1 REEP4 SLC67A1-AS AJAP1 KCNK12 GDF6 SLC25A46 SP7 EID2 ZNHIT1 LYPD3 MRPS15
PDHX HSPE1 TSLIG3A KRT83 KLHL12 EPS8L1 MYL12B ERP29 ZNF341 LGALS4 LINC02875 MMP11 MON1B SLC6A4 ZBTB33 DNAH3 SSU72P1 TBXA2R HMHB1 CDHR1 NPW TMEM239 RHOQ ANO5 SERPINB9P1
OR6X1 CCL22 TMEM69 FAM47C ATG2B OR4X1 IRAK3 UCHL1 SLC16A1 TBX1 ZNF580 ADARB2-AS1 FBLN1 XCR1 KRTAP9-8 SLC6A15 THY1 MLLT11 STK40 C9orf163 TARS3 TNNI3 SLC22A23 CACYBP HECTD3
SCFD2 APEX2 NSG1 SLC29A1 DNAJC28 MRPL55 HAPLN4 UPK2 MNMIP1 TLR5 PLEKHM3 CDSN ZFYVE1 JAK3 SP100 SULT4A1 CREB3L3 PLA2G12A ECEL1 OR6M1 HMGB3 CD55 C8orf34 EHMT1 FXYD3
MTRF1L REEP1 PRSS8 NME2P1 MPZL1 SEC23A ABTB2 ATAD3C SERPINB9 DESI1 SSX5 TOGARAM2 KGD4 MTDH GFRA1 MUC2 PRDX2 WFDC3 SLC16A6 MMP25 C8orf74 NAALADL2 PTP4A1 PPM1E ADM2
SCTR C6orf15 NAA25 CLN6 SLC31A1 SRP14P1 ATP1A3 SLC47A1 EIF4E3 GLYATL1P4 ZXDB TLX1 NIPSNAP3A PTPN20 PRRG4 IL32 KRTAP2-3 KDELR3 OLFM2 SLC30A9 CXCR1 OR8J1 RUVBL1 ZMPSTE24 ADAMTSL5
BLVRB OR52N4 SNCG AFG3L2 MRPL35 SLC46A3 EDA AGER HPS1 MIR4435-2HG CNFN CD300LD-AS1 LOC391334 SACM1L MSR1 NAPG FXN KRT222 TAAR5 GNG12 RUSC1 SPTAN1 PPBPP1 SNTG2 CRIPTO3
LINC00671 EOGT CCNG1 SLIT2 ECT2 LINC00304 CNR2 TMEM169 MEFV MINPP1 KMT5A GHRHR PSMC1 SNHG14 FURIN H1-1 VPS9D1 SCO1 SYT2 KLK2 LRRC10 CASP4 LARP4B LYZL1 LOC389199
ADA2 ZNF701 COL3A1 MAPRE3 OR2AT4 MMACHC IYD MUC4 NKX1-2 GPAT3 MED20 H4C9 LDHD TRIM21 ANO6 GDAP1 CYP2U1 BNIP3 SNAPIN SDAD1 CD151 PCYOX1L TTLL2 RPS6KA1 CLPSL1
DNAAF3 TMEM72 PDCD10 OR10H2 CCDC85B YIPF1 CCDC87 FOCAD ILRUN STAT3 CCL21 TPD52L1 ACTRT1 OTC OR2A20P AIM2 COX5A C17orf75 VWA5A MAOA ARPC5L CD276 SYNJ1 IFT70A HSBP1L1
MX1 NDUFV2 KCNJ16 MPP1 TMED2 TEDC2 CENPK CLIP4 MRGPRX4 KRTAP5-10 GLRX5 SLIT3 PRAF2 CFAP65 EFCAB12 MAB21L3 PCYT1B MCHR2-AS1 SYTL3 GPX1 VMA21 ASCL5 STT3A KLHDC7A C4orf33
WDR5B PITX2 EVA1B AMZ1 TNFRSF13C PFKM GGPS1 CPTP UGGT1 VPS4B VPS33A LOC441228 LOC100129852 DKK4 CHCHD2 RNF144B NAT1 ZNF138 ELOVL4 ATG4A TBATA DIABLO CLEC17A ATP5PO LTBP4
MKLN1 PGAP4 PIGN SENP5 KIF9 LINC00626 USP46-DT CKAP2 TMEM14C F2RL1 JMJD1C-AS1 ALKBH6 ACHE TUBB3 CAP1 MUL1 PI4K2A FAM90A27P FGF1 LOC283701 CDR1 ST13 LOC286359 SDHCP2 ACVR1
CEP170P1 LCE1C PTGFRN VAPB CEP85 SNX2 MIR646HG FAM186B CR2 C5AR1 CRYBB1 FGF7P6 AMHR2 SLC16A11 MAGEC2 DNAJB11 LINC01144 VPS50 KIF3C MEF2D NKG7 BTBD18 IRAK4 CHIA BLZF1
GIPR PITPNA VN1R2 TCEAL7 SLC38A2 PDIA3P1 CAPN1 RHEB BLOC1S6 SLC6A16 KIF3A NCKAP1 LPIN3 RTN4RL2 PPID TUT1 EHBP1 AVPR2 MAST1 MIR663AHG MUSK CYP2B6 ST13P2 LTN1 MARCHF3
CASZ1 LOC648987 ALKBH1 HSDL2-AS1 STX18 NDUFB2-AS1 FGD2 CIB2 SMTNL1 LY9 SGMS2 WDR41 YARS1 OMD SLC25A33 PARS2
